Organism: Mus musculus
Source: Alliance of Genome Resources disease annotations
Evidence codes: IEA electronic annotation; TAS traceable author statement

Associated genes (381):
- Abcb1a: marker via orthology, IEA based on ABCB1 (Hsa)
- Abcb1b: marker via orthology, IEA based on ABCB1 (Hsa)
- Abo: implicated via orthology, IEA based on ABO (Hsa)
- Ace: implicated via orthology, IEA based on ACE (Hsa)
- Ackr1 (atypical chemokine receptor 1): implicated via orthology, IEA based on ACKR1 (Hsa)
- Acsl3: implicated via orthology, IEA based on ACSL3 (Hsa)
- Ada (adenosine deaminase): implicated via orthology, IEA based on ADA (Hsa)
- Adam33: implicated via orthology, IEA based on ADAM33 (Hsa) | marker via orthology, IEA based on ADAM33 (Hsa)
- Adam8: marker via orthology, IEA based on ADAM8 (Hsa)
- Adcy9: implicated via orthology, IEA based on ADCY9 (Hsa)
- Adh5: implicated via orthology, IEA based on ADH5 (Hsa) | marker via orthology, IEA based on ADH5 (Hsa)
- Adora1: implicated via orthology, IEA based on ADORA1 (Hsa)
- Adora2a (adenosine A2a receptor): implicated via orthology, IEA based on ADORA2A (Hsa)
- Adra1b: implicated via orthology, IEA based on ADRA1B (Hsa)
- Adrb2: implicated via orthology, IEA based on ADRB2 (Hsa)
- Ager: implicated via orthology, IEA based on Ager (Rno) | marker via orthology, IEA based on Ager (Rno); IEA based on AGER (Hsa)
- Agtr1a: implicated via orthology, IEA based on Agtr1a (Rno)
- Agtr2: marker via orthology, IEA based on Agtr2 (Rno)
- AI182371: implicated via orthology, IEA based on C5 (Hsa) | marker via orthology, IEA based on C5 (Hsa)
- Alox5: implicated via orthology, IEA based on ALOX5 (Hsa)
- Alox5ap: implicated via orthology, IEA based on ALOX5AP (Hsa)
- Ambp: marker via orthology, IEA based on AMBP (Hsa)
- Ang (angiogenin, ribonuclease, RNase A family, 5): marker via orthology, IEA based on ANG (Hsa)
- Ang2: marker via orthology, IEA based on ANG (Hsa)
- Ang3: marker via orthology, IEA based on ANG (Hsa)
- Ang4: marker via orthology, IEA based on ANG (Hsa)
- Ang5: marker via orthology, IEA based on ANG (Hsa)
- Ang6: marker via orthology, IEA based on ANG (Hsa)
- Arg1: implicated via orthology, IEA based on ARG1 (Hsa)
- Arg2: implicated via orthology, IEA based on ARG2 (Hsa)
- Bdkrb2 (bradykinin receptor, beta 2): marker via orthology, IEA based on BDKRB2 (Hsa) | implicated via orthology, IEA based on BDKRB2 (Hsa); IEA based on BDKRB2 (Hsa), Bdkrb2 (Rno)
- Bdnf: implicated via orthology, IEA based on BDNF (Hsa)
- Bmpr1b: marker via orthology, IEA based on BMPR1B (Hsa)
- Bmpr2: marker via orthology, IEA based on BMPR2 (Hsa)
- C3: marker via orthology, IEA based on C3 (Hsa)
- C3ar1: implicated via orthology, IEA based on C3AR1 (Hsa) | marker via orthology, IEA based on C3ar1 (Rno)
- C5ar1: marker via orthology, IEA based on C5ar1 (Rno); IEA based on C5AR1 (Hsa)
- Ca10: implicated via orthology, IEA based on CA10 (Hsa)
- Carm1: marker via orthology, IEA based on Carm1 (Rno)
- Casp1: marker via orthology, IEA based on CASP1 (Hsa)
- Cat (catalase): implicated via orthology, IEA based on CAT (Hsa) | marker via orthology, IEA based on CAT (Hsa)
- Ccl1: marker via orthology, IEA based on CCL1 (Hsa)
- Ccl11: marker via orthology, IEA based on CCL11 (Hsa); IEA based on CCL11 (Hsa), Ccl11 (Rno) | implicated via orthology, IEA based on CCL11 (Hsa)
- Ccl12: marker via orthology, IEA based on CCL2 (Hsa); IEA based on CCL2 (Hsa), CCL7 (Hsa) | implicated via orthology, IEA based on CCL2 (Hsa)
- Ccl17: marker via orthology, IEA based on CCL17 (Hsa), Ccl17 (Rno)
- Ccl19: marker via orthology, IEA based on CCL19 (Hsa)
- Ccl2: marker via orthology, IEA based on CCL2 (Hsa); IEA based on CCL2 (Hsa), Ccl2 (Rno) | implicated via orthology, IEA based on CCL2 (Hsa)
- Ccl20 (C-C motif chemokine ligand 20): marker via orthology, IEA based on CCL20 (Hsa)
- Ccl22: marker via orthology, IEA based on CCL22 (Hsa)
- Ccl24: implicated via orthology, IEA based on CCL24 (Hsa)
- Ccl26: implicated via orthology, IEA based on CCL26 (Hsa), Ccl26 (Rno) | marker via orthology, IEA based on CCL26 (Hsa)
- Ccl27a: marker via orthology, IEA based on CCL27 (Hsa)
- Ccl27al: marker via orthology, IEA based on CCL27 (Hsa)
- Ccl27b: marker via orthology, IEA based on CCL27 (Hsa)
- Ccl4: marker via orthology, IEA based on CCL4 (Hsa)
- Ccl5: implicated via orthology, IEA based on CCL5 (Hsa) | marker via orthology, IEA based on CCL5 (Hsa), Ccl5 (Rno)
- Ccl7: marker via orthology, IEA based on CCL7 (Hsa)
- Ccr2: implicated via orthology, IEA based on CCR2 (Hsa)
- Ccr3: marker via orthology, IEA based on CCR3 (Hsa) | implicated via orthology, IEA based on CCR3 (Hsa), Ccr3 (Rno)
- Ccr4: marker via orthology, IEA based on Ccr4 (Rno)
- Ccr5: marker via orthology, IEA based on CCR5 (Hsa)
- Ccr8: marker via orthology, IEA based on Ccr8 (Rno)
- Cd14: marker via orthology, IEA based on CD14 (Hsa) | implicated via orthology, IEA based on CD14 (Hsa)
- Cd209a: marker via orthology, IEA based on CD209 (Hsa)
- Cd209b: marker via orthology, IEA based on CD209 (Hsa)
- Cd209c: marker via orthology, IEA based on CD209 (Hsa)
- Cd209d: marker via orthology, IEA based on CD209 (Hsa)
- Cd209e: marker via orthology, IEA based on CD209 (Hsa)
- Cd28: marker via orthology, IEA based on CD28 (Hsa)
- Cd40: marker via orthology, IEA based on CD40 (Hsa), Cd40 (Rno)
- Cd86: implicated via orthology, IEA based on CD86 (Hsa) | marker via orthology, IEA based on CD86 (Hsa), Cd86 (Rno)
- Cdh1: implicated via orthology, IEA based on CDH1 (Hsa)
- Cdhr3: implicated via orthology, IEA based on CDHR3 (Hsa)
- Cftr: implicated via orthology, IEA based on CFTR (Hsa)
- Chat: marker via orthology, IEA based on Chat (Rno)
- Chi3l1: implicated via orthology, IEA based on CHI3L1 (Hsa)
- Chia1: implicated via orthology, IEA based on CHIA (Hsa)
- Chil3 (chitinase-like 3): implicated via orthology, IEA based on CHIA (Hsa)
- Chil4: implicated via orthology, IEA based on CHIA (Hsa)
- Chil5: implicated via orthology, IEA based on CHIA (Hsa)
- Chil6: implicated via orthology, IEA based on CHIA (Hsa)
- Chit1: implicated via orthology, IEA based on CHIT1 (Hsa)
- Chml (choroideremia-like): implicated via orthology, IEA based on CHML (Hsa)
- Chrm1: implicated via orthology, IEA based on CHRM1 (Hsa)
- Chrm2: implicated via orthology, IEA based on CHRM2 (Hsa)
- Chrm3: marker via orthology, IEA based on CHRM3 (Hsa)
- Chrna2: implicated via orthology, IEA based on CHRNA2 (Hsa)
- Clca1: implicated via orthology, IEA based on CLCA1 (Hsa)
- Clec16a: marker via orthology, IEA based on CLEC16A (Hsa)
- Cma1: implicated via orthology, IEA based on CMA1 (Hsa) | marker via orthology, IEA based on CMA1 (Hsa)
- Cmtr1: marker via orthology, IEA based on CMTR1 (Hsa)
- Col6a5: implicated via orthology, IEA based on COL6A5 (Hsa)
- Crhr1: implicated via orthology, IEA based on CRHR1 (Hsa)
- Crhr2: implicated via orthology, IEA based on CRHR2 (Hsa)
- Crlf2: marker via orthology, IEA based on CRLF2 (Hsa), Crlf2 (Rno)
- Crp: marker via orthology, IEA based on CRP (Hsa)
- Csf2: marker via orthology, IEA based on CSF2 (Hsa)
- Csf2rb: implicated via orthology, IEA based on Csf2rb (Rno)
- Csf2rb2: implicated via orthology, IEA based on Csf2rb (Rno)
- Csf3: implicated via orthology, IEA based on CSF3 (Hsa)
- Ctla4: marker via orthology, IEA based on CTLA4 (Hsa) | implicated via orthology, IEA based on CTLA4 (Hsa)
- Ctnna3: implicated via orthology, IEA based on CTNNA3 (Hsa)
- Ctss: implicated via orthology, IEA based on CTSS (Hsa) | marker via orthology, IEA based on CTSS (Hsa)
- Cttn: implicated via orthology, IEA based on CTTN (Hsa)
- Cx3cl1: marker via orthology, IEA based on CX3CL1 (Hsa)
- Cx3cr1 (C-X3-C motif chemokine receptor 1): implicated via orthology, IEA based on CX3CR1 (Hsa)
- Cxcl1: marker via orthology, IEA based on CXCL1 (Hsa)
- Cxcl10: marker via orthology, IEA based on CXCL10 (Hsa)
- Cxcl14: implicated via orthology, IEA based on CXCL14 (Hsa)
- Cxcl2: marker via orthology, IEA based on CXCL1 (Hsa)
- Cxcl3: marker via orthology, IEA based on CXCL1 (Hsa)
- Cxcl5: marker via orthology, IEA based on CXCL5 (Hsa)
- Cxcr3: implicated via orthology, IEA based on CXCR3 (Hsa) | marker via orthology, IEA based on CXCR3 (Hsa)
- Cyba: implicated via orthology, IEA based on CYBA (Hsa)
- Cyp24a1: marker via orthology, IEA based on CYP24A1 (Hsa)
- Cyp27b1: implicated via orthology, IEA based on CYP27B1 (Hsa) | marker via orthology, IEA based on CYP27B1 (Hsa)
- Cyp2d10: implicated via orthology, IEA based on CYP2D6 (Hsa)
- Cyp2d11: implicated via orthology, IEA based on CYP2D6 (Hsa)
- Cyp2d12 (cytochrome P450, family 2, subfamily d, polypeptide 12): implicated via orthology, IEA based on CYP2D6 (Hsa)
- Cyp2d22: implicated via orthology, IEA based on CYP2D6 (Hsa)
- Cyp2d26: implicated via orthology, IEA based on CYP2D6 (Hsa)
- Cyp2d34: implicated via orthology, IEA based on CYP2D6 (Hsa)
- Cyp2d40: implicated via orthology, IEA based on CYP2D6 (Hsa)
- Cyp2d9: implicated via orthology, IEA based on CYP2D6 (Hsa)
- Cyp2e1: marker via orthology, IEA based on CYP2E1 (Hsa)
- Cyp2r1: implicated via orthology, IEA based on CYP2R1 (Hsa) | marker via orthology, IEA based on CYP2R1 (Hsa)
- Cysltr1: implicated via orthology, IEA based on CYSLTR1 (Hsa) | marker via orthology, IEA based on CYSLTR1 (Hsa)
- Cysltr2: implicated via orthology, IEA based on CYSLTR2 (Hsa)
- Dcn: marker via orthology, IEA based on Dcn (Rno)
- Defb1: implicated via orthology, IEA based on DEFB1 (Hsa)
- Dennd1b (DENN domain containing 1B): implicated via orthology, IEA based on DENND1B (Hsa)
- Dpp10: marker via orthology, IEA based on Dpp10 (Rno) | implicated via orthology, IEA based on DPP10 (Hsa)
- Edn1: implicated via orthology, IEA based on EDN1 (Hsa)
- Ednrb: implicated via orthology, IEA based on EDNRB (Hsa) | marker via orthology, IEA based on Ednrb (Rno)
- Egfr: marker via orthology, IEA based on EGFR (Hsa); IEA based on Egfr (Rno)
- Egr1: implicated via orthology, IEA based on EGR1 (Hsa)
- Ehf: implicated via orthology, IEA based on EHF (Hsa)
- Elp1: implicated via orthology, IEA based on ELP1 (Hsa)
- Emsy: implicated via orthology, IEA based on EMSY (Hsa)
- Ephx1: implicated via orthology, IEA based on EPHX1 (Hsa)
- Epx: marker via orthology, IEA based on EPX (Hsa)
- Esr2: marker via orthology, IEA based on Esr2 (Rno)
- F2: marker via orthology, IEA based on F2 (Hsa)
- F2rl1: implicated via orthology, IEA based on F2RL1 (Hsa)
- F7: implicated via orthology, IEA based on F7 (Rno)
- Fas: marker via orthology, IEA based on Fas (Rno)
- Fcer1a: marker via orthology, IEA based on FCER1A (Hsa)
- Fcgr2b: marker via orthology, IEA based on FCGR2A (Hsa)
- Fcgr3: marker via orthology, IEA based on FCGR2A (Hsa)
- Fcgr4 (Fc receptor, IgG, low affinity IV): implicated via orthology, IEA based on FCGR3A (Hsa)
- Fga: implicated via orthology, IEA based on Fga (Rno)
- Frmd6: implicated via orthology, IEA based on FRMD6 (Hsa)
- Fut2 (fucosyltransferase 2): implicated via orthology, IEA based on FUT2 (Hsa)
- Fut2b: implicated via orthology, IEA based on FUT2 (Hsa)
- Fyn: implicated via orthology, IEA based on FYN (Hsa)
- Gata3: marker via orthology, IEA based on GATA3 (Hsa); IEA based on GATA3 (Hsa), Gata3 (Rno)
- Gc: marker via orthology, IEA based on GC (Hsa) | implicated via orthology, IEA based on GC (Hsa)
- Glcci1: implicated via orthology, IEA based on GLCCI1 (Hsa) | marker via orthology, IEA based on GLCCI1 (Hsa)
- Gsta1: implicated via orthology, IEA based on GSTA1 (Hsa)
- Gsta13: implicated via orthology, IEA based on GSTA1 (Hsa)
- Gsta2: implicated via orthology, IEA based on GSTA1 (Hsa)
- Gsta3: implicated via orthology, IEA based on GSTA1 (Hsa)
- Gsta5: implicated via orthology, IEA based on GSTA1 (Hsa)
- Gstm1: implicated via orthology, IEA based on GSTM1 (Hsa)
- Gstm2: implicated via orthology, IEA based on GSTM1 (Hsa)
- Gstm3: implicated via orthology, IEA based on GSTM1 (Hsa)
- Gstm5: implicated via orthology, IEA based on GSTM3 (Hsa)
- Gstm6: implicated via orthology, IEA based on GSTM1 (Hsa)
- Gsto2: implicated via orthology, IEA based on GSTO2 (Hsa)
- Gstp1: implicated via orthology, IEA based on GSTP1 (Hsa)
- Gstp2 (glutathione S-transferase, pi 2): implicated via orthology, IEA based on GSTP1 (Hsa)
- Gstp3: implicated via orthology, IEA based on GSTP1 (Hsa)
- Gstt1: implicated via orthology, IEA based on GSTT1 (Hsa)
- H2-Aa: implicated via orthology, IEA based on HLA-DQA1 (Hsa); IEA based on HLA-DQA2 (Hsa)
- H2-Ab1 (histocompatibility 2, class II antigen A, beta 1): implicated via orthology, IEA based on HLA-DQB1 (Hsa)
- H2-D1: implicated via orthology, IEA based on HLA-B (Hsa), HLA-G (Hsa); IEA based on HLA-G (Hsa)
- H2-Ea: implicated via orthology, IEA based on HLA-DRA (Hsa)
- H2-Eb1: implicated via orthology, IEA based on HLA-DRB1 (Hsa); IEA based on HLA-DRB1 (Hsa), HLA-DRB3 (Hsa)
- H2-Eb2: implicated via orthology, IEA based on HLA-DRB1 (Hsa); IEA based on HLA-DRB1 (Hsa), HLA-DRB3 (Hsa)
- H2-K1: implicated via orthology, IEA based on HLA-G (Hsa); IEA based on HLA-B (Hsa), HLA-G (Hsa)
- H2-L: implicated via orthology, IEA based on HLA-B (Hsa), HLA-G (Hsa); IEA based on HLA-G (Hsa)
- H2-M10.1: implicated via orthology, IEA based on HLA-B (Hsa)
- H2-M10.2: implicated via orthology, IEA based on HLA-B (Hsa)
- H2-M10.4: implicated via orthology, IEA based on HLA-B (Hsa)
- H2-M2: implicated via orthology, IEA based on HLA-B (Hsa)
- H2-M3: implicated via orthology, IEA based on HLA-B (Hsa)
- H2-Q1: implicated via orthology, IEA based on HLA-B (Hsa), HLA-G (Hsa); IEA based on HLA-G (Hsa)
- H2-Q10: implicated via orthology, IEA based on HLA-G (Hsa); IEA based on HLA-B (Hsa), HLA-G (Hsa)
- H2-Q2: implicated via orthology, IEA based on HLA-B (Hsa), HLA-G (Hsa); IEA based on HLA-G (Hsa)
- H2-Q4: implicated via orthology, IEA based on HLA-B (Hsa), HLA-G (Hsa); IEA based on HLA-G (Hsa)
- H2-Q6: implicated via orthology, IEA based on HLA-B (Hsa), HLA-G (Hsa); IEA based on HLA-G (Hsa)
- H2-Q7: implicated via orthology, IEA based on HLA-G (Hsa); IEA based on HLA-B (Hsa), HLA-G (Hsa)
- H2-Q8: implicated via orthology, IEA based on HLA-G (Hsa); IEA based on HLA-B (Hsa), HLA-G (Hsa)
- H2-T23: implicated via orthology, IEA based on HLA-B (Hsa), HLA-G (Hsa); IEA based on HLA-G (Hsa)
- Havcr1: marker via orthology, IEA based on HAVCR1 (Hsa)
- Hc: marker via orthology, IEA based on C5 (Hsa) | implicated via orthology, IEA based on C5 (Hsa), C5 (Rno)
- Hdac2 (histone deacetylase 2): marker via orthology, IEA based on HDAC2 (Hsa)
- Hdc: implicated via orthology, IEA based on HDC (Hsa)
- Hivep2: implicated via orthology, IEA based on HIVEP2 (Hsa)
- Hmgcr: implicated via orthology, IEA based on HMGCR (Hsa)
- Hmox1: marker via orthology, IEA based on HMOX1 (Hsa)
- Hnmt: implicated via orthology, IEA based on HNMT (Hsa)
- Hp: marker via orthology, IEA based on HP (Hsa)
- Hpgds: marker via orthology, IEA based on HPGDS (Hsa)
- Hrh1: marker via orthology, IEA based on HRH1 (Hsa)
- Htr2c (5-hydroxytryptamine (serotonin) receptor 2C): implicated via orthology, IEA based on HTR2C (Hsa)
- Htr4: implicated via orthology, IEA based on HTR4 (Hsa)
- Icam1: marker via orthology, IEA based on ICAM1 (Hsa), Icam1 (Rno)
- Ifng: marker via orthology, IEA based on IFNG (Hsa)
- Ifngr1: implicated via orthology, IEA based on IFNGR1 (Hsa)
- Ifnl2 (interferon lambda 2): marker via orthology, IEA based on IFNL1 (Hsa)
- Ifnl3: marker via orthology, IEA based on IFNL1 (Hsa)
- Il10: implicated via orthology, IEA based on IL10 (Hsa); IEA based on Il10 (Rno) | marker via orthology, IEA based on IL10 (Hsa), Il10 (Rno)
- Il12b: implicated via orthology, IEA based on IL12B (Hsa)
- Il12rb1: marker via orthology, IEA based on IL12RB1 (Hsa)
- Il13: marker via orthology, IEA based on IL13 (Hsa), Il13 (Rno); IEA based on IL13 (Hsa) | implicated via orthology, IEA based on IL13 (Hsa)
- Il13ra1: implicated via orthology, IEA based on IL13RA1 (Hsa)
- Il13ra2: marker via orthology, IEA based on IL13RA2 (Hsa)
- Il15: implicated via orthology, IEA based on IL15 (Hsa)
- Il16: marker via orthology, IEA based on IL16 (Hsa) | implicated via orthology, IEA based on IL16 (Hsa)
- Il17a: implicated via orthology, IEA based on IL17A (Hsa) | marker via orthology, IEA based on IL17A (Hsa); IEA based on IL17A (Hsa), Il17a (Rno)
- Il17f (interleukin 17F): marker via orthology, IEA based on IL17F (Hsa), Il17f (Rno); IEA based on IL17F (Hsa) | implicated via orthology, IEA based on IL17F (Hsa)
- Il18 (interleukin 18): implicated via orthology, IEA based on IL18 (Hsa) | marker via orthology, IEA based on IL18 (Hsa)
- Il18r1 (interleukin 18 receptor 1): implicated via orthology, IEA based on IL18R1 (Hsa)
- Il19: marker via orthology, IEA based on IL19 (Hsa)
- Il1a: implicated via orthology, IEA based on IL1A (Hsa)
- Il1b: marker via orthology, IEA based on IL1B (Hsa), Il1b (Rno) | implicated via orthology, IEA based on IL1B (Hsa)
- Il1rl1: implicated via orthology, IEA based on IL1RL1 (Hsa)
- Il1rn: marker via orthology, IEA based on IL1RN (Hsa) | implicated via orthology, IEA based on IL1RN (Hsa)
- Il2: implicated via orthology, IEA based on IL2 (Hsa) | marker via orthology, IEA based on IL2 (Hsa)
- Il21: implicated via orthology, IEA based on IL21 (Hsa)
- Il22: marker via orthology, IEA based on IL22 (Hsa) | implicated via orthology, IEA based on Il22 (Rno)
- Il22b: implicated via orthology, IEA based on Il22 (Rno) | marker via orthology, IEA based on IL22 (Hsa)
- Il23a: implicated via orthology, IEA based on IL23A (Hsa)
- Il27: marker via orthology, IEA based on IL27 (Hsa) | implicated via orthology, IEA based on IL27 (Hsa)
- Il2ra: implicated via orthology, IEA based on Il2ra (Rno)
- Il2rb: implicated via orthology, IEA based on IL2RB (Hsa)
- Il3: implicated via orthology, IEA based on IL3 (Hsa)
- Il33: marker via orthology, IEA based on IL33 (Hsa)
- Il4: implicated via orthology, IEA based on IL4 (Hsa) | marker via orthology, IEA based on IL4 (Hsa), Il4 (Rno)
- Il4ra: implicated, TAS (Il4ra<tm2Tch>) PMID:19770271; TAS (Il4ra<tm1Tch>) PMID:14557412 | implicated via orthology, IEA based on IL4R (Hsa)
- Il5: marker via orthology, IEA based on IL5 (Hsa); IEA based on IL5 (Hsa), Il5 (Rno)
- Il5ra: marker via orthology, IEA based on IL5RA (Hsa)
- Il6: marker via orthology, IEA based on IL6 (Hsa), Il6 (Rno)
- Il9: implicated via orthology, IEA based on IL9 (Hsa)
- Il9r: marker via orthology, IEA based on IL9R (Hsa)
- Insig2: implicated via orthology, IEA based on INSIG2 (Hsa)
- Irak1: implicated via orthology, IEA based on IRAK1 (Hsa)
- Irak3: implicated via orthology, IEA based on IRAK3 (Hsa)
- Irak4: implicated via orthology, IEA based on IRAK4 (Hsa)
- Irf1: implicated via orthology, IEA based on IRF1 (Hsa)
- Itgb3: implicated via orthology, IEA based on ITGB3 (Hsa)
- Itgb6: implicated, TAS (Itgb6<tm1Des>) PMID:8666675
- Itpr1: implicated via orthology, IEA based on Itpr1 (Rno)
- Kdr: marker via orthology, IEA based on KDR (Hsa)
- Kif3a: implicated via orthology, IEA based on KIF3A (Hsa) | marker via orthology, IEA based on KIF3A (Hsa)
- Lep: marker via orthology, IEA based on LEP (Hsa)
- Lgals3 (lectin, galactose binding, soluble 3): implicated via orthology, IEA based on LGALS3 (Hsa)
- Lrrc32: marker via orthology, IEA based on LRRC32 (Hsa)
- Lta (lymphotoxin A): implicated via orthology, IEA based on LTA (Hsa)
- Lta4h: marker via orthology, IEA based on LTA4H (Hsa), Lta4h (Rno)
- Ltb4r1 (leukotriene B4 receptor 1): implicated via orthology, IEA based on LTB4R (Hsa)
- Ltc4s: implicated via orthology, IEA based on LTC4S (Hsa)
- Mbl2: implicated via orthology, IEA based on MBL2 (Hsa)
- Mefv: implicated via orthology, IEA based on MEFV (Hsa)
- Mif: marker via orthology, IEA based on MIF (Hsa) | implicated via orthology, IEA based on MIF (Hsa); IEA based on MIF (Hsa), Mif (Rno)
- Mmp9: implicated via orthology, IEA based on MMP9 (Hsa) | marker via orthology, IEA based on MMP9 (Hsa), Mmp9 (Rno)
- Mpo: implicated via orthology, IEA based on MPO (Hsa) | marker via orthology, IEA based on MPO (Hsa)
- Ms4a2: implicated via orthology, IEA based on MS4A2 (Hsa)
- Mthfr: implicated via orthology, IEA based on MTHFR (Hsa)
- Muc1: marker via orthology, IEA based on MUC1 (Hsa)
- Muc2: implicated via orthology, IEA based on MUC2 (Hsa)
- Muc5ac: marker via orthology, IEA based on MUC5AC (Hsa), Muc5ac (Rno)
- Muc5b: marker via orthology, IEA based on MUC5B (Hsa)
- Mylk: implicated via orthology, IEA based on MYLK (Hsa)
- Nat1: implicated via orthology, IEA based on NAT2 (Hsa)
- Nat2 (N-acetyltransferase 2 (arylamine N-acetyltransferase)): implicated via orthology, IEA based on NAT2 (Hsa)
- Nat3: implicated via orthology, IEA based on NAT2 (Hsa)
- Nfe2l2: marker via orthology, IEA based on NFE2L2 (Hsa)
- Ngf: implicated via orthology, IEA based on NGF (Hsa) | marker via orthology, IEA based on NGF (Hsa)
- Nod1: implicated via orthology, IEA based on NOD1 (Hsa)
- Nod2: implicated via orthology, IEA based on NOD2 (Hsa)
- Nos1: implicated via orthology, IEA based on NOS1 (Hsa)
- Nos2: marker via orthology, IEA based on NOS2 (Hsa), Nos2 (Rno) | implicated via orthology, IEA based on NOS2 (Hsa)
- Nos3: implicated via orthology, IEA based on NOS3 (Hsa)
- Nps: implicated via orthology, IEA based on NPS (Hsa)
- Npsr1: implicated via orthology, IEA based on NPSR1 (Hsa)
- Nqo1: implicated via orthology, IEA based on NQO1 (Hsa)
- Nr3c1: implicated via orthology, IEA based on NR3C1 (Hsa), Nr3c1 (Rno); IEA based on NR3C1 (Hsa) | marker via orthology, IEA based on NR3C1 (Hsa)
- Ntf3 (neurotrophin 3): implicated via orthology, IEA based on NTF3 (Hsa)
- Ntrk1: marker via orthology, IEA based on Ntrk1 (Rno)
- Ormdl1: implicated via orthology, IEA based on ORM2 (Sce), ORMDL (Dme)
- Ormdl2: implicated via orthology, IEA based on ORM2 (Sce), ORMDL (Dme)
- Ormdl3: implicated via orthology, IEA based on ORM2 (Sce), ORMDL (Dme), ORMDL3 (Hsa) | marker via orthology, IEA based on ORMDL3 (Hsa)
- P2ry12: implicated via orthology, IEA based on P2RY12 (Hsa)
- Parp1: implicated via orthology, IEA based on PARP1 (Hsa)
- Pcdh1: implicated via orthology, IEA based on PCDH1 (Hsa) | marker via orthology, IEA based on PCDH1 (Hsa)
- Pde4d: implicated via orthology, IEA based on PDE4D (Hsa)
- Pdgfb (platelet derived growth factor subunit B): implicated via orthology, IEA based on Pdgfb (Rno)
- Pgf: implicated via orthology, IEA based on PGF (Hsa)
- Phf11: implicated via orthology, IEA based on PHF11 (Hsa)
- Phf11a (PHD finger protein 11A): implicated via orthology, IEA based on PHF11 (Hsa)
- Phf11b: implicated via orthology, IEA based on PHF11 (Hsa)
- Phf11c: implicated via orthology, IEA based on PHF11 (Hsa)
- Phf11d: implicated via orthology, IEA based on PHF11 (Hsa)
- Pid1: implicated via orthology, IEA based on PID1 (Hsa)
- Pin1: implicated via orthology, IEA based on Pin1 (Rno)
- Pin1rt1: implicated via orthology, IEA based on Pin1 (Rno)
- Pla2g4a: marker via orthology, IEA based on Pla2g4a (Rno)
- Pla2g7: implicated via orthology, IEA based on PLA2G7 (Hsa)
- Plau: marker via orthology, IEA based on PLAU (Hsa)
- Prf1: implicated via orthology, IEA based on Prf1 (Rno)
- Prg2: marker via orthology, IEA based on PRG2 (Hsa)
- Prmt1: marker via orthology, IEA based on Prmt1 (Rno)
- Prmt2: marker via orthology, IEA based on Prmt2 (Rno)
- Prmt3: marker via orthology, IEA based on Prmt3 (Rno)
- Prmt5: marker via orthology, IEA based on Prmt5 (Rno)
- Prnp: implicated via orthology, IEA based on PRNP (Hsa)
- Proc: implicated via orthology, IEA based on PROC (Hsa)
- Ptgdr: implicated via orthology, IEA based on PTGDR (Hsa)
- Ptgdr2: implicated via orthology, IEA based on PTGDR2 (Hsa) | marker via orthology, IEA based on PTGDR2 (Hsa)
- Ptger3: implicated via orthology, IEA based on Ptger3 (Rno)
- Ptgs2: implicated via orthology, IEA based on PTGS2 (Hsa) | marker via orthology, IEA based on Ptgs2 (Rno)
- Rhoa: marker via orthology, IEA based on Rhoa (Rno)
- Rnase2a: marker via orthology, IEA based on Rnase3 (Rno)
- Runx3: implicated, TAS (Runx3<tm1Yg>) PMID:16027362
- Scgb1a1: implicated via orthology, IEA based on SCGB1A1 (Hsa) | marker via orthology, IEA based on SCGB1A1 (Hsa), Scgb1a1 (Rno)
- Scgb3a2: implicated via orthology, IEA based on SCGB3A2 (Hsa)
- Serpina1a: marker via orthology, IEA based on Serpina1 (Rno)
- Serpina1b: marker via orthology, IEA based on Serpina1 (Rno)
- Serpina1c: marker via orthology, IEA based on Serpina1 (Rno)
- Serpina1d (serine (or cysteine) peptidase inhibitor, clade A, member 1D): marker via orthology, IEA based on Serpina1 (Rno)
- Serpina1e: marker via orthology, IEA based on Serpina1 (Rno)
- Serpine1: marker via orthology, IEA based on Serpine1 (Rno); IEA based on SERPINE1 (Hsa) | implicated via orthology, IEA based on SERPINE1 (Hsa)
- Serpine2: implicated via orthology, IEA based on SERPINE2 (Hsa)
- Sftpa1: marker via orthology, IEA based on SFTPA1 (Hsa), Sftpa1 (Rno)
- Sftpb: marker via orthology, IEA based on SFTPB (Hsa), Sftpb (Rno)
- Sftpc: marker via orthology, IEA based on SFTPC (Hsa) | implicated via orthology, IEA based on SFTPC (Hsa)
- Sftpd: implicated via orthology, IEA based on SFTPD (Hsa) | marker via orthology, IEA based on SFTPD (Hsa), Sftpd (Rno)
- Slc18a3: marker via orthology, IEA based on Slc18a3 (Rno)
- Slc22a1: marker via orthology, IEA based on Slc22a1 (Rno)
- Slc5a7: marker via orthology, IEA based on Slc5a7 (Rno)
- Slc6a4: implicated via orthology, IEA based on SLC6A4 (Hsa)
- Socs1: implicated via orthology, IEA based on SOCS1 (Hsa)
- Sod2: implicated via orthology, IEA based on SOD2 (Hsa)
- Spink5: implicated via orthology, IEA based on SPINK5 (Hsa)
- Stat1: marker via orthology, IEA based on Stat4 (Rno)
- Stat6 (signal transducer and activator of transcription 6): marker via orthology, IEA based on Stat6 (Rno)
- Tab1: implicated via orthology, IEA based on TAB1 (Hsa)
- Tac1: marker via orthology, IEA based on TAC1 (Hsa)
- Tacr1: marker via orthology, IEA based on TACR1 (Hsa), Tacr1 (Rno)
- Tacr2: implicated via orthology, IEA based on TACR2 (Hsa)
- Tap1: implicated via orthology, IEA based on TAP1 (Hsa)
- Tbx21: implicated, TAS (Tbx21<tm1Glm>) PMID:11786643 | implicated via orthology, IEA based on TBX21 (Hsa), Tbx21 (Rno) | marker via orthology, IEA based on Tbx21 (Rno)
- Tbxa2r: implicated via orthology, IEA based on TBXA2R (Hsa)
- Tgfb1: implicated via orthology, IEA based on TGFB1 (Hsa) | marker via orthology, IEA based on TGFB1 (Hsa), Tgfb1 (Rno)
- Thbd: implicated via orthology, IEA based on THBD (Hsa)
- Thsd4: implicated via orthology, IEA based on THSD4 (Hsa)
- Timd2: marker via orthology, IEA based on HAVCR1 (Hsa)
- Timd4: implicated via orthology, IEA based on TIMD4 (Hsa)
- Timd5: marker via orthology, IEA based on HAVCR1 (Hsa)
- Timd6: marker via orthology, IEA based on HAVCR1 (Hsa)
- Tlr1: implicated via orthology, IEA based on TLR1 (Hsa)
- Tlr2: implicated via orthology, IEA based on TLR2 (Hsa)
- Tlr3: marker via orthology, IEA based on TLR3 (Hsa) | implicated via orthology, IEA based on TLR3 (Hsa), Tlr3 (Rno)
- Tlr4: implicated via orthology, IEA based on TLR4 (Hsa)
- Tlr6: implicated via orthology, IEA based on TLR6 (Hsa)
- Tlr7: implicated via orthology, IEA based on TLR7 (Hsa)
- Tlr8: implicated via orthology, IEA based on TLR8 (Hsa)
- Tlr9: implicated via orthology, IEA based on TLR9 (Hsa) | marker via orthology, IEA based on TLR9 (Hsa)
- Tnc: implicated via orthology, IEA based on TNC (Hsa)
- Tnf (tumor necrosis factor): implicated via orthology, IEA based on TNF (Hsa) | marker via orthology, IEA based on TNF (Hsa), Tnf (Rno)
- Trpa1: marker via orthology, IEA based on Trpa1 (Rno)
- Trpm8: marker via orthology, IEA based on Trpm8 (Rno)
- Tslp: marker via orthology, IEA based on TSLP (Hsa), Tslp (Rno) | implicated via orthology, IEA based on TSLP (Hsa)
- Ucn: marker via orthology, IEA based on Ucn (Rno)
- Uts2: marker via orthology, IEA based on UTS2 (Hsa), Uts2 (Rno)
- Vdr: implicated via orthology, IEA based on VDR (Hsa)
- Vegfa: marker via orthology, IEA based on VEGFA (Hsa)
- Vip: implicated via orthology, IEA based on Vip (Rno)
- Zpbp2: implicated via orthology, IEA based on ZPBP2 (Hsa)

Shown not to apply (1):
- Adam33 : not implicated, TAS (Adam33<tm1.1Chch>) PMID:16943435

Further genes annotated to more specific terms (26):
- Bcl2 (B cell leukemia/lymphoma 2)
- Cacng6 (calcium channel, voltage-dependent, gamma subunit 6)
- Fancc (Fanconi anemia, complementation group C)
- Fasl (Fas ligand)
- H2-Oa (histocompatibility 2, O region alpha locus)
- Hlx (H2.0-like homeobox)
- Hspa1b (heat shock protein family A (Hsp70) member 1B)
- Ifngr2 (interferon gamma receptor 2)
- Ikzf3 (IKAROS family zinc finger 3)
- Il7r (interleukin 7 receptor)
- Lrrc3c (leucine rich repeat containing 3C)
- Nfkbia (nuclear factor of kappa light polypeptide gene enhancer in B cells inhibitor, alpha)
- Pgap3 (post-GPI attachment to proteins 3)
- Pkdcc (protein kinase domain containing, cytoplasmic)
- Ppia (peptidylprolyl isomerase A)
- Ptger2 (prostaglandin E receptor 2 (subtype EP2))
- Ptger4 (prostaglandin E receptor 4 (subtype EP4))
- Ptgfr (prostaglandin F receptor)
- Ptgir (prostaglandin I receptor (IP))
- Rcbtb1 (regulator of chromosome condensation (RCC1) and BTB (POZ) domain containing protein 1)
- Rora (RAR-related orphan receptor alpha)
- Sema3d (sema domain, immunoglobulin domain (Ig), short basic domain, secreted, (semaphorin) 3D)
- Stip1 (stress-induced phosphoprotein 1)
- Tap2 (transporter 2, ATP-binding cassette, sub-family B (MDR/TAP))
- Trpv1 (transient receptor potential cation channel, subfamily V, member 1)
- Wdr36 (WD repeat domain 36)

Disease: asthma
A bronchial disease that is characterized by chronic inflammation and narrowing of the airways, which is caused by a combination of environmental and genetic factors. The disease has symptom recurring periods of wheezing (a whistling sound while breathing), has symptom chest tightness, has symptom shortness of breath, has symptom mucus production and has symptom coughing.
Identifier: DOID:2841
Synonyms: AS1; asthmas; bronchial asthma
Parent terms: is a respiratory allergy; is a bronchial disease; is a obstructive lung disease
Child terms with annotated genes: chronic asthma (98); acute asthma (5)
